microRNA set: HFE-transferrin receptor complex (GO:1990712)
Species: Mus musculus
Database: miEAA, GO Annotations indirect mature

microRNAs (9):
- mmu-miR-122-5p
- mmu-miR-1904
- mmu-miR-466b-5p
- mmu-miR-466c-5p
- mmu-miR-466o-5p
- mmu-miR-511-3p
- mmu-miR-544-3p
- mmu-miR-568
- mmu-miR-876-5p
